Factor: Nfia (nuclear factor I/A)
Species: Rattus norvegicus
Database: ChIP-Atlas target genes
Method: ChIP-seq peaks within 1 kb of the transcription start site, averaged over public experiments; at most 1,000 genes are listed

Genes ranked by mean peak score (87):
Vezf1, LOC499584, Mrpl34, Abhd8, Pik3r3, Prkacb, F8a1, Mob4, Pnp, Cblb, Mturn, Abhd18, Pgp, Khk, Numa1, Olfml3, Nup54, Acat1, Cs, Ntsr2, Slc35c2, Crebl2, Spetex2e, Spetex2d, Spetex2c,
Spetex2a, Ptbp1, Eloa2l, Tor1aip1, Slc38a7, Tango2, Ankle2, Prtfdc1, Akna, Abcb4, Trim65, Srebf2, Rbfox3, Vrk2, Nlrx1, Samtor, Trak1, Aldh4a1, Crot, Pnrc1, Thg1l, Rassf2, Neil1, Zfp496, Pcgf1,
Tardbp, Slc25a24, Il6, Calm3, Aldh3b1, Eef1a1, Syf2, Fbxo27, Miso1, Ccm2, Tspan3, Mypop, Sec61a2, Stard4, Gorasp1, Nhej1, Nbn, Lnpep, Ipmk, Itpk1, Snrnp35, Zer1, Rab33b, Glo1, RT1-CE14,
Flt3lg, Ltbp3, Sdccag8, Disp3, Nudcd1, Speer4cl5, Htr3a, Hey1, Eny2, Psat1, Tra2b, Tspan11
